Organism: Homo sapiens
Source: Enrichr library ENCODE Histone Modifications 2015
Set type: genes marked by a histone modification in a cell type, from ChIP-seq
Resource: http://genome.ucsc.edu/ENCODE/downloads.html

Genes (2000):
MED6, RABGGTA, TBXA2R, SNORA58, SNORD20, PCID2, MIR3127, ANP32A-IT1, DVL2, S100PBP, MRPL49, SLC16A3, ADCY7, PARP9, SPTBN5, KRT10-AS1, HIGD2A, ACBD6, SIGLEC16, ZNF439, CSNK1A1, FRY, SH3GLB1, ADAR, TNIP2,
LOC100129480, NOXO1, MMS19, PRKRA, BAGE5, PAPOLA, MIR23B, FASTKD3, MIR3193, SP140L, DNASE1, CYCSP52, SCAF11, KIF9, PPID, PSMD4, SNORA59B, ANKMY2, MIR589, LOC729603, MIR26A2, NR1D2, SNORA62, MIR191, SLC30A9,
RPLP1, ARL6IP4, SNORD93, MANEA, RPL13, CATSPERQ, ANKRD26P1, KLLN, SUMF2, GPAT4, GFER, PPAN-P2RY11, MIR4489, POMK, SNORD29, SNORA2A, ANKRD13C, VAPB, MTRF1L, MIR4315-2, MBTPS2, SNORD102, RILP, ENY2, SNORD31,
SFXN4, COPB1, CATSPER2P1, HAL, CAMK2G, WFIKKN1, TSPAN32, NBPF15, FCER1G, MTF2, MTO1, PPIL3, DDX56, CYSLTR2, EMP3, ZBTB3, LYPLA2, TWF1, PIWIL4, TTI2, GALR3, PLA2G7, LOC100506314, MIR23AHG, EGLN2,
PPP1CA, MIRLET7D, ZNF470, SCARNA13, SNX33, HIRA, MRPL2, SLC31A1, NR2C2, LINC00851, LOC100507341, TUBB4B, THAP11, MRPS16, SAMHD1, EXOC5, EXOC3L1, PDP1, RANBP10, LAS1L, CTNNBL1, CSTF2T, PCDHGA6, BAGE, JRKL,
SNORA3B, GOLPH3L, MIRLET7B, SNORD24, S100G, CDK3, NLRP1, CES2, YTHDC2, ADCY9, SDCBP2, VAV1, SNORA48, ABCB10, CELSR1, CPTP, APOL6, TOMM6, PRRC2C, FAM32A, SLC25A13, PARP2, MIR4730, TRIM44, ANKRD13D,
DKC1, PCP2, SNORA57, MDM2, PAXX, RAD54L2, DALRD3, HCK, TTC1, FNDC5, TMEM183A, POLE4, EXOSC8, SNORA11, LRRK2, WDR37, ACSS1, LHB, ZNF581, AHCTF1, SMC5, KPNA1, DFFB, TPCN1, RRP7A,
JAZF1-AS1, ARHGEF6, NUDT22, MIR671, MIR221, ATG9A, SPACDR, DQX1, CAPZA1, MIR548D1, MIR3178, MIR107, TMEM179B, ARFIP1, COL10A1, FKBP11, UBL4A, MIR4269, SNRPD3, GUCA1B, BNIP3L, OPA1, SENP3, IAH1, MIR4292,
GABRR2, MORN3, LINC01000, HIGD1B, CNOT12, EHBP1L1, PARP10, SNORD83A, PPWD1, MAML1, DSE, SLC5A3, NEU1, DUSP23, OSTM1, CYP27B1, POP1, SIRAL1, SOD2, ENTPD1, UNC45A, PCNX3, MIR4485, CYRIA, S100B,
DSCC1, LOC100507178, NUDT17, ACAA1, ITPRIP, MGC16275, MIR4263, SNX29P2, LRRC37B, CAPZA2, SNORD91B, MTMR14, P2RY13, KPNB1, GTPBP2, PTPA, ENDOU, TMTC4, SNORD35A, SECISBP2, NDUFAF5, PRC1, GPR180, SNORD116-29, TMEM167A,
IQCC, TM2D1, NDUFB11, BTBD1, LOC100289019, MIR101-2, F5, CSTF3, TPGS2, UFL1, SAC3D1, MIR4667, SNORD28, SDF2L1, SLTM, RAB3GAP2, ACBD5, IL10RB, DENND6A, CSNK1G1, FDFT1, UBOX5, TBC1D3, STX4, SNORA67,
CNPY2, BYSL, TFB1M, FAM120B, ACAD11, ACO2, HBEGF, PPP1R15A, SNORA65, CD27, UPF3B, FTSJ1, GCA, IPO8, LOC100130348, FUS, RUSC1-AS1, RPL10A, ZFP91, MIR4650-1, MAB21L2, FRS2, PNPLA6, MIR146A, HINT3,
HSPE1-MOB4, PCDHGB6, AVIL, BFAR, PISD, WDR97, GZMM, NNAT, F3, SNORA25, RPL28, SLC15A2, CXCR2P1, NSFL1C, SNORA70, SNORA32, DPRXP4, COXFA4L2, ANGPTL7, MIR3690, HLA-DRB6, MED20, ESRRA, LOC100303749, IL11RA,
HSD11B2, UBAC2-AS1, ECHDC3, MIR4492, RCN3, SLC30A1, LOC100129083, MIR4531, LOC286367, ATF2, CCT6B, SHLD2, RSPH9, SIRT7, DUS2, LOC100129550, MIR4653, UNC93B1, MTAP, DIO1, SLC25A34, FOXRED1, NLRP3, SNORD103A, RIF1,
TNFSF12, ADCK2, BDH2, MANF, NDUFB2, SLC22A15, HAUS6, SLC15A4, LZTFL1, MIRLET7I, COPS8, LOC100271836, NEK10, NRBP1, STRADA, MIR4762, SLC4A7, MIR26B, ANKRD13A, NDUFAB1, SPICE1, SNORA30, TAF7, ARMC10, SLC30A10,
GFM1, TAOK2, SLC16A4, MFAP4, FAM120A, BST1, MIR500A, GYS1, SART3, PPM1M, PLEKHA3, TAGAP, S100A8, NFKB1, NPHP3-ACAD11, LOC143666, TTC39A, RPL36, FTCD, LOC340544, MFAP2, ARHGEF40, SPATA25, MIR186, COPE,
MIR3138, SMC3, GRAMD4, NSMF, SLC25A46, ANAPC7, LOC284801, CAAP1, FCHSD1, ACAP3, ATP5PB, IPO4, MIR4691, ACOT13, CYCS, SDHAF2, MIR4434, CD302, CYBA, RPL39, APOBEC3C, UEVLD, SASS6, FLJ42393, PIP5K1A,
LOC100506124, GET3, HK3, SNORA2C, SNORA26, DMXL1, PTPRC, NEURL4, SMG5, ATG4B, PROSER1, GABPB1-IT1, SLU7, MTRR, LOC728758, NBPF10, HSF2BP, TUT1, SCPEP1, CYRIB, MCM5, DHX9, SNORA44, MIR3714, SAXO6,
SNORD95, SNORD36B, AVPI1, ID1, FDPSP2, DHRS1, RAP1GAP, KYAT1, GANAB, HYOU1, ADGRE2, TIGD2, RPL21, AP2A2, PWARSN, NR1H3, TXLNA, MIR378D2, MIR1301, FAM238A, LOC283624, PAK6, TFEC, DHRS4, MPPE1,
LRRC25, STEAP4, PDCD6IP, ARMCX3, HERC2P9, STAG3L4, SNORA52, AMIGO3, OR52I1, MIR3940, HSPA7, MADD, ARL16, BRWD1, SNORA31, ACCS, MIR23A, HINFP, YTHDC1, SNORA23, ATG4D, HS6ST1, TEFM, TTC21A, TYRO3P,
CASC3, AGPAT2, CS, XPA, SLC22A13, TMEM14EP, GYG1, RNPEP, RPL24, SULF2, SNF8, KLHL6, NUCB1, HTT-AS, APOBEC3A, ITPR2, SELPLG, LMO7, SCARNA14, MPST, FOS, ARMCX5, GCHFR, MICU2, RXFP4,
MIR4680, VCAN, KIAA0930, RPL11, ATF4, SNX16, YARS1, SHPRH, GSDMB, RPL12, TUBGCP4, YTHDF1, TDP1, POT1, FKBP1A, ANKMY1, RPL18, SLC30A7, LOC151171, ARHGDIB, PRMT3, MIR1343, MRPS11, RNU4ATAC, MIR3177,
TRIM66, SNORA37, BOLA3-DT, PPIL2, SIRAL2, HGF, RPL10, TMEM176A, NUDT5, GTPBP8, SLC25A11, ERAL1, GPAT3, MIR4499, RPL19, TM2D2, RBM12B, ZXDC, GALE, FYN, SNORA41, GSN, BAZ1B, PLXNB1, AGER,
TNIP1, SLC25A17, ARMH3, DDAH2, CATSPER2, NXF1, GNAI2, MIR320C2, KDELR1, SGPL1, LAT, PTPRE, SNORD117, PHRF1, HYMAI, MIR3648-1, INE1, ICE1, CTAGE7P, DHRSX, SLA2, TRAPPC11, CHEK1, HNRNPUL1, TYROBP,
COPS7B, PARN, CCAR2, MLX, ELK1, CYB561D1, ZBED5, NUDCD3, PSMG3-AS1, LOC100506134, SEC61B, CCRL2, OSGEP, PGAM5, TRIAP1, MIR3165, KLC4, MAVS, MIR4513, SNORA5C, DKFZP586I1420, STRIP1, TYMSOS, MBTPS1, MIR4315-1,
TUBB1, SNORA4, DSTNP2, ACSM1, SLC7A6OS, IL17C, R3HDM1, CBR1, ITGB1BP1, MIR362, SYNGR3, MIR223, NFS1, EPS8L2, SNORD34, MEA1, MIR339, LINC02878, KLC2, PPIA, MAML2, TRIM4, VAMP5, EFNB3, SLC35A5,
MC1R, RTL5, ADCY10, GHDC, NEK11, HCFC1R1, MGRN1, SIDT2, RPL17, GTF3C2, FKBP15, CENPS-CORT, YIPF3, MIR4295, ZNHIT2, TTI1, ZNF713, ZBED6, LOC441461, VANGL1, TMEM167B, RNF5P1, EXOSC4, TAS2R41, PARK7,
QRICH2, NOP10, C6orf163, TMCO2, PPM1F, MIR4482, HDAC5, MIR21, SLC9D1, RPL38, ATXN3, SNORA59A, FAU, ITPKB, CFL2, DHX8, RAB3GAP1, LYG1, LRRC4, LETMD1, DENND10, GZF1, PAIP2, NAGLU, FBXO45,
FTH1, PYGO2, TSLIG1, BAGE3, CCDC125, HSH2D, CLOCK, ZNF429, MIR663A, MRPS15, LRRN4CL, ATRIP, HDAC6, ARHGAP27, MIR647, TNKS2, CPEB3, SNORA36C, FASTKD5, MIR195, TIGD7, ZRSR2, SLC30A6, NPFF, TUBGCP5,
TMEM33, SLC25A43, ABCC10, MIR4461, BAZ1A, ANP32B, CDKN1B, LRRFIP1, TUBGCP2, SNORA56, HDAC8, PRKX, ZRANB3, PTPRA, SLED1, SNORD56, PARP1, AMT, CROCCP2, MVB12B, UGP2, HNRNPUL2, DEPDC4, NSMAF, CTNNAL1,
NLRC4, POU5F2, CSF2RA, LOC283663, HOMEZ, GADD45B, SLC25A30, POLN, JUNB, LOC100130705, TTC41P, TSPO, PHF23, MIR3183, GCNA, SNORA75, SNORD15B, TMEM185A, SLC25A44, ARMCX6, NEU3, WDR45B, FLJ30679, KPNA6, ITGB1BP2,
MIR3115, MIR2355, MIR4745, NUDCD1, PPAN, NAPRT, CAMKK2, MIR2110, SPTAN1, RPS15, PAN3, SNORA7A, FXN, LOC145474, MIRLET7BHG, TSSK4, MAPDA, SIPA1L2, MIR744, ZNF205-AS1, MIR663B, TAF9B, C1GALT1, LOC100505716, ESCO2,
NAGPA, TSTD1, ATG13, SCN1B, AGPAT4-IT1, MIR3176, SOCS3, ARMCX1, PPIEL, SNX15, TEX38, LOC400236, PSKH1, YPEL3, FOLR3, PTPN7, ZBED10P, TAS2R4, MIR4658, FDX2, RELB, CEP104, NINJ1, LRRFIP2, MIR497,
LASP1, SPIN3, SARS2, METTL6, MIR612, CXorf65, FAF2, IPMK, URGCP-MRPS24, SLC67A1-AS, TMEM150A, DSCR9, LOC202781, PREP, RABGGTB, MTX3, H3C6, SNORA28, LOC344967, MCMBP, UQCRBP1, LSM14A, OR52K1, PARP3, SLC25A39,
QARS, USP21, AUP1, SLC25A2, SNORD58C, MRPS7, SNORD124, STPG4, ACAD8, CNPY4, GAA, COPS3, ACKR4, ANKRD36BP1, CRELD2, SNORA78, SLC26A11, TFIP11, MIR1914, PMS2P4, PPIL6, ELF1, LOC100129716, TNRC6C, MIR4728,
RPL36A-HNRNPH2, EEF1A1, IP6K1, LOC729513, TRERF1, SCLT1, SUPT16H, SP4, NOLC1, MRE11, KCNAB3, SOCS4, CCAR1, VASN, NPPA-AS1, ATRN, NEK2, LILRA2, SNORA24, CNPY3, POP5, IFT70B, COASY, MCC, CSTF2,
LY75-CD302, SCARNA7, MAPKAPK5, GK5, IQCK, ATP5MC3, CATSPER3, ATF6B, MANBA, TMEM183BP, MIR4271, SNORA38, SNORD88B, ORAI3, ESYT1, BRI3, ZMIZ2, TXLNG, FASTKD2, LOC648740, MIR200C, MECP2, PLRG1, COQ8A, MIR302C,
NIF3L1, NR3C1, FIS1, JDP2, EAF1, TM6SF2, DENND10P1, PARVB, POLR1H, SNORD1A, ANTXR2, BRD10, MDM4, SERPIND1, ELF3, KDELR2, IL6ST, SIGLEC9, FAM47E, PCED1A, MIR4467, BUB1B, KHDC4, SKOR1, RUSC1,
IRAG1-AS1, SNORA16B, IFNGR2, UFM1, SUMO1P3, NOP9, PTRHD1, STAMBP, RPL30, SLC31A2, FAN1, WDR53, ACTG1, ANAPC5, NEK6, MIR570, MIR30D, CSGALNACT2, PFDN5, TAS1R1, EEF1B2, SUMO1, RO60, NELFB, MIR1229,
MIR3064, PPP3CB, MIR425, PHLDB3, LRP5L, RPL26L1, SNORA64, ATF6, XRRA1, ACTB, SH3BGRL3, MIR3121, POGLUT3, MBD6, ASAH1, MFAP3, PPOX, ACAP2, FOXRED2, TIGD4, BCL2, ILK, MIR27A, PURB, MGAT1,
CYBRD1, SNORA77, SNORA71E, FH, PCIF1, TFAM, RPL13P5, HS6ST3, SLC25A20, MIR4743, TTC5, SCARB2, BCKDK, MIR4726, NEMF, ZNF777, PIAS3, RIN2, TST, HELZ2, TEP1, SAT1, MIR2116, MTCP1, EEPD1,
YY1AP1, TET2, CEP128, ENDOV, MYLIP, SNORD116-8, RPL15, PIBF1, LCOR, ATP5MC1, OR2T1, B4GALT2, ADIG, TSPYL1, CDC123, TOMM7, MIR661, CPT1B, ABCB7, TRAPPC12, MCPH1, SUMO3, LOC100132273, NDUFB10, TAF5L,
CPEB4, AKR7A2P1, AP3D1, STRADB, TENT5A, EEF1AKMT1, MIR4759, ELAC2, ZWINT, ARHGEF2, ELMO3, TMTC3, HYCC2, VBP1, ZFP37, GAK, ADI1, LOC93622, MIR4440, SNORA9, SNORA74B, SUFU, SCARNA12, TECPR1, PREB,
MIR4754, NBEAL2, MIR4720, RACK1, RPL29, MON1B, EMD, WDSUB1, MAFB, MIR320E, VRK2, MIR3074, DNAAF11, PMS2P1, LOC100506548, MKI67, TIPARP, PSMD5, NRF1, IMPDH2, SNORD87, BRICD5, SGMS2, HAUS2, FRAT2,
DENND4B, SNORD11, CCDC137, LOC439990, SNORA49, XPC, KLF3, RPL37, RLIM, ATP5MF-PTCD1, SNORD96A, RBM15B, GK, LOC100288778, SNORD33, SLC25A42, NUFIP1, ACSL1, MIR3620, MIRLET7G, ELF2, MIR4517, CYP26C1, IK, MIR3157,
LARP7, LOC100506469, TYMP, NIPAL3, NLRC5, DOCK11, LRRK1, IDE, FERMT3, SEPTIN12, TULP4, SNORD100, TSG101, TPRKB, PABPC1, BIRC6, ALG5, SNORA69, RBM8A, MIR500B, SARNP, ASNSD1, LOC100379224, RSRC2, CYB561D2,
HCG26, CIB1, MRPL46, PRMT5, RIN3, PGBD4, MBD1, R3HDM2, TTF2, YDJC, MIR4761, TUBGCP3, SCARF1, GPALPP1, NR2C1, MSS51, SLC9A3-OT1, ABCB6, EXOC1, MITD1, REEP2, PTPRCAP, MIR3153, IFNGR1, TMCO1,
DNASE1L1, SNORD10, SLC13A3, SASH3, TESC, CD320, NHLH1, ZW10, LOC284009, TONSL, APMAP, SUMO4, ZBED3, TMEM147, ADCY4, RPL36A, SCARNA5, IL4I1, LOC147804, KLHL2, ERLEC1, MAMDC4, ENO1, GNLY, GNG10,
DNALI1, LOC155060, PPP2R5C, SMC6, SNORA21, MIR4257, DYSF, SMG9, MIR302D, ZNF117, APBA3, GRAMD1B, TDP2, PIM3, MIR222, ISYNA1, FCHSD2, NFYB, NUBP1, SNORA2B, ST8SIA4, ASPSCR1, SRRT, NUDT15, SNORA63,
STRIP2, AP3M1, ARHGEF11, CRTAP, KLF3-AS1, UTP11, GABARAP, ZRANB1, MIR504, RPS5, SNORA84, MIR4685, ZSCAN2, HDHD3, IL10RA, MIR3187, TOMM20L, RHOB, MIR4723, ZNF680, AP2M1, SFXN5, RPL7A, HP1BP3, SNORA5A,
MIR3124, EPM2AIP1, FPGT-TNNI3K, MFSD6L, LYSMD1, ATXN7, MIR4262, MTERF1, DROSHA, ZNF225, IFI30, SNORD22, SNORA33, ATG10, SORT1, RTCA, RAB4B-EGLN2, PWAR5, MARS1, FNDC9, SCAMP3, EARS2, CCT6A, RPUSD1, LOC91450,
ZNF137P, PASK, TSPAN31, KDM6B, SRXN1, FGL2, PPCS, SNORD58A, LOC100506730, PAQR6, MIR491, AFG3L2, NSMCE2, SNORA66, NAT14, ARL10, GTPBP4, PPAT, FTSJ3, LOC100130197, SH3GL1P2, DEPDC1, TM6SF1, DDX23, YIPF4,
SNORA81, UBB, AASDHPPT, ZNF75A, HGD, NGRN, BIRC2, REEP5, ATG2A, LENEP, MIR634, VRK3, RRP7BP, KLF6, MIR1972-2, MDH2, MIR320A, MIR320D1, NDUFAF3, MIR3687, SNORA53, YIPF5, DNAJC9-AS1, ATP5F1C, RTL8C,
NSUN2, LOC100288432, LONRF3, LZIC, CACNG3, DHCR7, MIR3651, PARVG, HACD2, LOC285033, LOC100506866, TTC39C, MIR451A, SH2D5, SNORA61, MYLK3, EXOC7, IL22RA2, TTC4, ADD1, LPIN2, AP3B1, MIR548J, F2, TRAK1,
APOBEC3D, FTL, NGLY1, MED1, LNP1, ZFP36, EML4, LOC401320, SNORD83B, SNORA17B, DHRS4-AS1, MIR4296, PPA2, MIR4518, LRTOMT, NEK8, RPL27, LOC100271702, SNRK, UCHL5, BAGE4, MIR30C1, MPHOSPH10, TBCB, SNORD138,
ZFP36L2, RPS15AP10, MIR142, C18orf54, TIMM10, YJEFN3, COX8A, ANAPC4, PIK3C2A, PPIL4, LOC653712, DNAAF2, SCARF2, NEK5, PLN, SAP30L, NFKB2, SH2B3, ZSCAN29, NEK1, SAMD1, MED8, DUSP2, PILRA, TMEM184C,
MIR451B, ARHGDIG, GGA3, WLS, SNORA7B, SLC22A20P, ATG5, TFB2M, SNORA29, GTPBP6, MIR501, YTHDF3, SNORD30, RNU6ATAC, NEURL2, DIS3, COPB2, TOR1AIP1, MAF1, MIR4732, YTHDF2, TERC, AURKAIP1, MIR1248, SMG8,
CHN2, HGS, FCSK, SNORA55, MIR3122, ARHGEF1, LOC728723, C19orf33, SLC33A2, MIR4747, PRRC2B, CYC1, POLR2I, PPIH, MZT2B, DCTPP1, SUPT20H, MIR4298, NUDT13, IARS2, ABHD16B, GUSBP5, ADH5, ENTREP3, HHIPL2,
TBL3, PPIF, ARF6, PBX2, MRPL55, S100A6, NIBAN3, MLLT10P1, COPS6, SNORD65, MIR4469, NEK3, SNORA22, RAVER1, RPL3L, KLHL7, MIR135A1, ANKRD30BL, SNORD119, AGPAT1, MIER2, TNFSF8, MIR4305, HAUS7, FANCD2,
CCDC25, SNORD53, MIR4773-2, OVCA2, MIR3173, NFYA, TSSC4, NR1H2, RPL26, GALNT1, CSNK1G2-AS1, VDAC3, MVB12A, MIR4657, MIR4449, SAAL1, IDS, UBA6-DT, SENP3-EIF4A1, TUBB2A, COA3, CES1, RPL23, C21orf91-OT1, ATXN2,
SLC25A40, ZFP92, MIR4273, RPL41, MEFV, LOC646214, DDX41, NUBP2, TEKTIP1, PEA15, SMC4, CLEC1A, OR2B11, SLC35A2, TRAPPC6B, MIR4308, TMCO6, TVP23A, VPS37A, STON1-GTF2A1L, MIR24-2, YIPF6, ORMDL2, MIR302B, ZNF251,
PDS5A, BDP1, SLBP, PXYLP1, SNORA80B, COPS7A, RPLP2, MIR1972-1, TMEM176B, ADSS2, TTC3, TM2D3, AVL9, PGPEP1, CNTD1, RCE1, TBC1D3F, SNORA51, NHLRC3, PLEKHA2, CGAS, MIR553, LTO1, PABIR3, VSIR,
TNFSF12-TNFSF13, NUDT21, VAMP3, CILK1, TWF2, ZBED1, MIR4751, HK2, C1QBP, DHFR, FBLL1, SNORA80A, CNOT7, FSD2, AIFM1, PARP6, FASTKD1, NSUN5, CFL1, DXO, MVP, MIR4451, CSTF1, LOC100630918, RPL31,
SPATA17, EMC3, FLJ36000, DTX2P1-UPK3BP1-PMS2P11, FAM13B, WRNIP1, SNORA50A, HSPA12B, LOC100128071, ACADS, SART1, IFFO1, LNX2, FITM1, MIR3671, LAMTOR5, MBIP, RCSD1, PPIE, RPS6KA4, TAS2R60, MIR4748, MBD4, TICAM2, TMEM120A,
MAEA, MIR3130-1, CHML, PPIB, MIR320B2, UBFD1, DEDD2, POP4, RMDN2, ARL8A, GALR2, VAMP2, AAR2, RIN1, ARFGAP2, ZSWIM8, SNORD57, LOC100288846, SNORA60, TPCN2, POGLUT1, TRAPPC2L, LOC100288842, RBAK-RBAKDN, ZRANB2,
RDH5, CUL4A, SNORA20, MIER3, ANAPC2, MIR4655, PABIR2, KCTD4, GIMAP4, PSMB5, PABPC4, RFXANK, ACACA, NDUFAF4, MTMR10, SC5D, POU5F1P3, HPR, ATF5, GTPBP1, TFPT, IFI35, SFXN1, DHPS, LOC100133445,
UTP14A, PGAM1, PRMT7, SRPRA, CRELD1, PGAM2, CPEB2, PAF1, ARL11, MIR1322, SNORA27, POLR2E, TIMM13, SLC25A22, RPL14, SNORA72, TIMMDC1, LOC255512, SNORD97, SNORD127, MIR3942, RGS2, FBXO41, BCL6, MIR3128,
NDUFA6, TET3, DNAJB7, SPHAR, SNORA47, CCDC51, LSM14B, ARHGEF18, LOC100133315, CRTC3, RALBP1, GLS, ARGFXP2, SMIM26, CRTC2, GPI, ARFGAP3, CLPTM1L, SNORD36A, USB1, GMEB2, PECAM1, AGRP, UTP14C, PGBD3,
F8, SNORD88A, MIR4530, GEN1, PIAS1, IL20RB, NDUFA12, PAK2, LOC652276, SRGAP2, MIR22, PATZ1, MIR4457, MBD2, OCIAD1, MIR4647, LZTR1, MIR624, CERK, MIR3130-2, ACAT1, MEAF6, MTG1, RPLP0, VDAC2,
KLHL9, MIR4261, SLC25A36, MAU2, MIR3175, PPME1, XBP1, OR10AD1, LOC401431, SNORA40, ADNP, GFM2, MIR4466, NRON, MIR641, RIT1, MIR24-1, CD300E, EXOC3, C2CD2L, SNORA46, NPLOC4, MIR4755, PBLD, SMU1,
PHF3, NUDCD2, S100A11, ALG12, ANGPTL6, TAS2R5, SNORA5B, LOC253039, ARL5A, RAD23A, MAPK1IP1L, POP7, ZSCAN12P1, SPHK2, KIAA1328, ACP2, ATG7, ERGIC3, G6PC3, SNORD36C, PTPN2, SNORA54, RUFY3, MIR101-1, KNTC1,
MIR27B, MIR3192, IQCE, BBIP1, NHERF4, BAGE2, TMA7, MTF1, NUP62, CD68, BTBD7, AP5B1, ACLY, ENSA, COMMD9, IPPK, DEPDC5, MIR144, BNIPL, MAP7, CHMP2A, RPL22, GRAMD2A, MIR3136, AMDHD2,
RAB3D, NFX1, MIR4285, DDIT4, TCF20, PLPP5, LOC100129518, TUBGCP6, RPL32, NMB, GP5, GET4, PLEKHB2, MIR644A, OXLD1, AP2B1, GVINP1, SBF2, SLC3A2, ARHGDIA, SMC2, SNORD7, IFI16, LOC100527964, PRKRIP1,
SNORA68, AKR1A1, MIR4294, TMEM131L, LZTS2, DMAC2, SLC25A14, KLF7, HINT1, TXNRD2, FADD, FBRS, PDRG1, MTBP, PRPF31, MIR3162, MIR4712, LACC1, LRFN1, ZC3H3, TMED10P1, PAPOLG, DPH3P1, MIR320C1, HNRNPUL2-BSCL2,
GK3, LRRTM2, MUM1, ZNF804A, SNORA80E, APBB3, KYAT3, SNORD35B, CYBB, PSMB8, EPHA1, FLACC1, PPM1G, ARPC3, BTBD6, AMY2B, SH3GLB2, ACSF3, MIR4441, ADSL, SLC25A5-AS1, TMCO4, FRG1BP, PARP4, FTX,
CSKMT, MIR4773-1, COPS5, SNORD32A, SH3GL1P1, TBL1X, ATG3, MED4, SNORA79, KLC1, KLF2, MIEN1, FAM110A, ZFP91-CNTF, LYPLA1, YY2, PAQR7, NHLRC1, CLDN15, TMSB4X, PGAP2, SRD5A1, PRMT2, SNORA50C, SLC12A6,
ROCK1P1, BTN2A3P, HDAC3, ACADM, AGPAT3, MDP1, ATXN1, ACADVL, MCEE, MIR4650-2, IARS1, RPL35, TSPYL3, BAZ2A, AMMECR1L, TMTC2, BTAF1, SNRNP200, GALNT4, SYNE3, MIR4484, MIRLET7A1, DDX49, LILRB2, LOC401588,
SLC25A24, HAUS3, RPL34, MIRLET7F1, ACAD10, GUSBP1, TTF1, LARP4, JUND, SNORD107, TAGLN, PMS2CL, NR2C2AP, MIR22HG, SIGMAR1, MAFA, HYI, CMTR2, BICDL3P, SLC30A5, SNORD21, MRM2, NEK4, CA5BP1, SMUG1,
ATP5MF, ERLN, NDUFAF1, LOC400027, PPIL1, LOC100131193, KLRA1P, MFAP1, ACAD9, WWP1, MUL1, SNORA3A, SNORD1B, YIPF1, ZNF586, URB2, ABHD17B, KCNAB2, NUDT16, ATP5MC2, CMC4, MIR4498, SLC25A32, HDX, MIR3146,
MIR2278, ATIC, MYLK2, DOCK10, HS1BP3, MMP14, ACAT2, SPATA21, LPXN, PTPN1, UPF3A, FAM124B, DRC10, PABIR1, SIRPD, UTP25, KLF4, MIR302A, ADPGK, SLITRK4, LOC100506233, TRPV1, S100A4, CACNA2D4, ACP3

Gene set: H3K36me3 CD14-positive monocyte hg19
